Set: ZNF766 human tf ARCHS4 coexpression
Species: Homo sapiens
Database: Enrichr library ARCHS4 TFs Coexp
Set type: genes whose expression correlates most with the named gene across public RNA-seq samples
Resource: http://amp.pharm.mssm.edu/archs4

Genes (299):
AAMDC, ABCB9, ABCC9, AC010886.2, AC012454.4, AC016712.1, AC073065.3, AC110926.4, AC111200.2, AC156455.2, ACBD7, ADAMTS4, ADAMTSL3, AFMID, AGO3, AL354828.2, AMD1P4, ANKRD62, AP005901.1, AP006285.1, AP006285.2, AP1M1, AP4S1, APOOL, ARMC10,
ASB18, ATF6B, ATP1A4, BCAS4, BCL2L14, BNIP3P28, BNIP3P37, C15orf40, C17orf75, C1orf167, C2CD3, C2orf81, C2orf92, C4orf36, C5AR2, CA5A, CATSPER2, CATSPERG, CCDC122, CCNB3P1, CDHR4, CDKL5, CEACAM22P, CENPK, CFAP92,
CFAP97D1, CHAF1B, CHRNA7, CHST12, CHST6, CLN3, CMB9-22P13.1, CMC2, CNBD2, CNKSR3, CNR2, CRPPA, CRX, CRYBB2P1, CTD-2245F17.3, CTD-2521M24.4, CYB5R5, CYP3A43, CYSLTR1, DAPK2, DDX50P1, DHODH, DISP2, DOCK8-AS1, DYNC2LI1,
EBPL, EFCAB11, ELOCP33, F2RL3, FAAP24, FAM153CP, FAM221A, FBXL18, FBXL20, FTO, FUT2, GABPB2, GEMIN6, GTF2IRD2, HCAR1, HERC2P5, HERC2P8, HINFP, HMGB1P39, HMGB1P8, HNRNPA1P54, HYKK, HYPK, IPO5P1, IZUMO2,
KB-1980E6.2, KCNA7, KCNG4, KCTD19, KIF6, KIN, KIR3DX1, KLF2P4, KLHL33, KPNA5, L2HGDH, LCTL, LINC02210, LINC03042, LRRC34, LRRC37A7P, LRRC57, LRTOMT, LYPD5, LYRM4, MAPKAPK5, MARVELD3, MCF2L2, MDM4, MED15P9,
METTL21A, METTL2B, MGAT4C, MGC2752, MORN3, MOV10L1, MPLKIP, MPV17L, MRPS17P1, MRPS33, MYO15A, NDUFV3, NEK5, NICN1, NKAP, NME6, NMNAT1, NOL9, NPFFR1, NSRP1, NUGGC, OLA1P2, OLA1P3, OLAH, OPA3,
OPHN1, OR7D2, OR7E94P, ORC4, ORC6, P2RX5-TAX1BP3, PAAF1, PCDHA4, PCDHA9, PCDHB1, PCDHB13, PCDHGA6, PDCD6IPP2, PDE4C, PEX26, PGBD4, PKD1L2, PLEKHD1, POLR1G, POLR3K, PPP5D1P, PRR19, PSPN, RAD51D, RASGRP3,
RNFT2, RP1-296G17.3, RP1-34L19.1, RP11-10G12.2, RP11-111M22.2, RP11-153I24.5, RP11-15G8.1, RP11-266I3.1, RP11-266L9.1, RP11-270M14.1, RP11-286N22.8, RP11-2I17.1, RP11-307A17.2, RP11-331G2.6, RP11-339B9.1, RP11-386I23.1, RP11-44D5.1, RP11-480I12.9, RP11-484L7.2, RP11-566K19.12, RP11-570L14.1, RP11-586D19.1, RP11-648O15.1, RP11-77H9.1, RP11-809N15.3,
RP4-701O16.5, RP5-1000K24.2, RPP14, RPS6KA5, RPS6P20, SBF2, SCIMP, SENP7, SFT2D3, SGK3, SH2D3A, SHE, SLC25A16, SLC25A45, SLC26A8, SLC36A2, SLC51A, SLC52A1, SLC60A2, SLC9A4, SMAD2, SNRNP35, SPACA6, SPC25, SPINK9,
SPIRE2, SPRYD4, SULT1C2, TAF8, TBC1D8B, TCEANC2, TCF23, TERB1, TLCD2, TMEM105, TMEM116, TMEM192, TMEM213, TOGARAM2, TRIM72, TRIM73, TRMT10B, TSLIG3C, TSPAN10, TSSC2, UBXN2A, UQCRHL, USHBP1, USP8, WDPCP,
XKR4, XKR9, XPNPEP3, YIPF4, YWHAQP5, ZBTB25, ZBTB8A, ZBTB8B, ZDHHC24, ZKSCAN3, ZNF101, ZNF225, ZNF26, ZNF273, ZNF283, ZNF320, ZNF347, ZNF382, ZNF383, ZNF397, ZNF431, ZNF445, ZNF486, ZNF506, ZNF554,
ZNF556, ZNF562, ZNF567, ZNF665, ZNF674, ZNF70, ZNF713, ZNF714, ZNF716, ZNF726, ZNF738, ZNF774, ZNF785, ZNF788P, ZNF791, ZNF793, ZNF8, ZNF814, ZNF844, ZNF850, ZNF891, ZNF90P3, ZNF969P, ZNF99
